Organism: Homo sapiens
Source: miEAA, TAM Function precursor

microRNAs (8):
hsa-mir-29b-1 hsa-mir-17 hsa-mir-29b-2 hsa-mir-29a hsa-mir-200c hsa-mir-29c hsa-mir-200b hsa-mir-200a

microRNA set: Cell Adhesion
